Organism: Caenorhabditis elegans
Source: WormEnrichr
Each entry lists genes annotated to a Gene Ontology biological process.

masculinization of hermaphroditic germ-line (GO:0042006): fog-3, vbh-1, gld-3, laf-1, fem-1, fem-2, fem-3
positive regulation of cysteine-type endopeptidase activity involved in apoptotic process (GO:0043280): Y39B6A.34, ced-3, dct-1, ced-4, fem-2, cyc-2.2, cyc-2.1
protein localization to chromatin (GO:0071168): mys-1, scc-2, oma-2, oma-1, fem-3
gamma-aminobutyric acid receptor clustering (GO:0097112): frm-3, lin-2, moc-1, lin-46, nlg-1
negative regulation of axon regeneration (GO:0048681): jnk-1, goa-1, efa-6, fsn-1, rpm-1, pxn-2
positive regulation of protein localization to nucleus (GO:1900182): prmt-1, fsn-1, wrm-1, pmk-1, vhp-1, lab-1
negative regulation of protein import into nucleus (GO:0042308): dkf-2, frk-1, daf-18, daf-2, ftt-2, wts-1, zmp-2, apr-1
negative regulation of synaptic transmission, cholinergic (GO:0032223): gbb-2, goa-1, gbb-1, gar-2, unc-122
mitochondrial electron transport, NADH to ubiquinone (GO:0006120): ndua-7, nduf-6, gas-1, ndus-8, nuo-4, nuaf-1, nduv-2, nuo-1
negative regulation of MAP kinase activity (GO:0043407): egrh-1, kin-18, lip-1, gck-1, vhp-1
microvillus organization (GO:0032528): pde-5, kcc-3, wsp-1, act-5, daf-25, gcy-8, pde-1
cGMP-mediated signaling (GO:0019934): kin-2, gcy-32, gcy-35, gcy-34, gcy-37, gcy-36
embryonic ectodermal digestive tract morphogenesis (GO:0048613): toca-1, toca-2, let-653, gex-3, wsp-1, wve-1
protein oligomerization (GO:0051259): tsp-21, spp-3, spas-1, fos-1, mcu-1, him-6, glc-1
muscle organ morphogenesis (GO:0048644): gon-1, smu-2, smu-1, mec-8, unc-52
negative regulation of neuron death (GO:1901215): sek-1, gst-1, pmk-1, djr-1.1, skn-1, lrk-1, djr-1.2
response to UV-C (GO:0010225): xpa-1, wrn-1, umps-1, lem-3, gst-10
protein localization to actomyosin contractile ring (GO:1990179): ham-1, ani-1, ani-2, ani-3, rtkn-1
attachment of mitotic spindle microtubules to kinetochore (GO:0051315): ndc-80, cdt-1, hcp-6, npp-18, mdf-1, him-10
negative regulation of Notch signaling pathway (GO:0045746): hda-1, vav-1, sao-1, sel-1, sel-2, sel-10
regulation of peptide secretion (GO:0002791): tom-1, lgl-1, hid-1, rom-4, vps-34, rom-3
synaptonemal complex assembly (GO:0007130): syp-1, syp-3, syp-2, scc-1, him-3, rec-8
regulation of centriole-centriole cohesion (GO:0030997): sep-1, htp-2, htp-1, him-3, rec-8
homologous chromosome segregation (GO:0045143): him-14, gei-17, htp-3, cye-1, knl-1, him-3, msh-5, zhp-3
striated muscle cell differentiation (GO:0051146): pat-3, pat-4, pat-6, rnf-5, hlh-1
pharyngeal gland morphogenesis (GO:1905905): hlh-6, unc-89, pha-2, let-502, sma-1, unc-52, pyr-1
mitochondrial DNA metabolic process (GO:0032042): polg-1, mtss-1, hmg-5, twnk-1, C27H6.9
protein stabilization (GO:0050821): cdc-37, lin-15A, ify-1, lin-56, rab-6.2, F53A3.7
nuclear pore organization (GO:0006999): npp-3, npp-13, npp-1, npp-19, npp-18, ima-3, npp-22, mel-28
meiosis I (GO:0007127): him-14, ima-3, mlc-4, emb-30, meic-1, him-3, msh-5, fzy-1
regulation of defecation rhythm (GO:2000746): dsc-1, pop-1, inx-16, aex-5, rig-6
epidermal growth factor receptor signaling pathway (GO:0007173): let-23, ral-1, lin-3, lin-7, let-60, rgl-1, ipp-5
activation of JUN kinase activity (GO:0007257): mkk-4, unc-16, max-2, sek-6, mek-1, jkk-1, sek-3
stress response to copper ion (GO:1990169): kreg-1, lys-3, natc-1, mek-1, pgp-5, kgb-1
vulval location (GO:0034608): kin-3, lov-1, pkd-2, tax-6, rcan-1, kin-10
microtubule depolymerization (GO:0007019): F47G4.4, F47G4.5, efa-6, spas-1, mei-2, mei-1, klp-7
zymogen activation (GO:0031638): mig-17, ced-3, kpc-1, ced-4, csp-1
positive regulation of dendrite morphogenesis (GO:0050775): grdn-1, sax-7, mnr-1, kpc-1, dma-1
positive regulation of dendrite development (GO:1900006): grdn-1, sax-7, mnr-1, kpc-1, dma-1
regulation of dendrite extension (GO:1903859): grdn-1, sax-7, mnr-1, kpc-1, dma-1

Collection: GO Biological Process 2018
